CDC5L (cell division cycle 5 like)
Homo sapiens, ChEA3 tissue library, colon

Content: genes co-expressed with the factor in samples of this tissue

Co-expressed genes (300):
BLTP3A, SCAND3, UBAP2, KLF15, RP11-701H24.9, RBMX, GNL3, RPL23A, HES7, NOP58, CSKMT, RPL21, CTC1, ZNF75A, RABGGTB, NOP56, TMC5, C19orf48P, SIAE, EIF4A2, NPM1P14, FSD2, TRO, TAF1D, SNHG32,
KCNAB1, CCAR1, SETP5, ZNF638, TMEM107, DKC1, HINT3, RACK1, RPL17, FCGR2A, RPL7P21, CCNL1, CDS2, RP11-51L5.7, GNPTAB, RP11-514O12.4, EMC3-AS1, DDX39B, RANBP1, UST, COX7C, PDIA3P1, MRPS5P4, CTD-2533K21.1, RP11-339A11.3,
RP11-359P18.5, RP11-281H11.2, RP11-441G8.1, TRIM60P5Y, CTD-2230M5.1, AC006335.10, RP11-406A20.5, RP11-407A16.8, TRAPPC2P7, HNRNPDLP3, ZNF519P2, RP1-197J16.2, RP11-467L19.6, RP13-526J3.1, RP11-368M16.8, RP11-541G7.4, RP11-1437A8.7, RP11-23E10.7, RP11-810F22.1, RP11-478L17.1, AC079907.1, RP11-42I10.3, USP9YP6, RP3-433G13.1, GS1-69O6.1,
AC009161.1, RP11-107P7.2, CTC-258N23.3, GU182354.5, MTHFD2P2, RP11-118G23.4, CLUHP2, RCC2P2, CTD-2537L20.1, RP11-5K16.3, RP11-241N4.2, RP1-73A14.2, CYP2C60P, RP11-536P16.8, RP11-598F17.2, RP3-380C13.2, RPL37P21, CTA-21C21.1, AC127391.3, RP11-213L8.1, RP11-552E4.4, RP11-726G23.6, RP11-790L1.3, SNRPFP3, GU182360.3,
RP11-586K12.5, AC007274.2, LINC03052, RBMY3AP, RP11-473E1.1, KRTAP20-4, RP1-37N7.7, RP11-275O4.4, RP11-397K18.1, RP11-510D21.2, RP11-528M18.3, RP5-824H1.1, RPS29P13, TRMT112P5, CTC-575C13.3, GS1-115M3.4, RP13-177J6.1, RP13-177J6.2, AB019438.66, AC004866.1, AC005042.1, AC005176.1, AC005176.3, AC006133.3, AC006499.9,
AC007274.5, AC007322.5, AC008622.1, AC008641.1, AC009121.1, AC010154.2, AC010518.3, AC011380.1, AC012363.1, AC015818.6, AC016734.1, AC018902.1, AC022210.1, AC023274.4, AC026449.1, AC055866.1, AC063956.1, AC063956.2, AC069157.1, AC069499.1, AC073130.2, AC097463.2, AC098784.1, AC104581.1, AC105009.1,
AC137675.1, AF196972.10, AL049872.1, AL135842.1, AL138751.1, AL158839.1, AL162426.1, AL356135.1, AP000350.8, AP001888.1, BTG4P1, CDY12P, CDY13P, CDY15P, CDY8P, CH17-184J24.2, CH17-184J24.3, CH17-184J24.4, CH17-184J24.5, CH17-220P3.1, CH17-220P3.2, CH17-220P3.3, CH17-223I5.7, CR759815.1, CR847794.1,
CT476828.1, CT476828.10, CT476828.12, CT476828.13, CT476828.14, CT476828.15, CT476828.16, CT476828.17, CT476828.18, CT476828.19, CT476828.2, CT476828.23, CT476828.24, CT476828.25, CT476828.3, CT476828.4, CT476828.6, CT476828.7, CT476828.8, CT476828.9, CTA-125H2.3, CTD-2057D4.2, CTD-2151L9.2, CTD-2194M22.1, CTD-2526L21.2,
CTD-3093M3.1, CYP3A137P, CYP3A54P, DEFB105B, DEFB113, DNAJC19P2, FAM90A22, GNG5P1, GPM6BP1, GPM6BP2, GPM6BP3, GU182338.2, GU182339.6, GU182343.5, GU182351.11, GU182354.3, GU182358.3, HLA-DQB3, HLA-N, HPRT1P3, HSFY7P, HSFY8P, IGHD1-1, IGHD1-14, IGHD1-20,
IGHD1-26, IGHD1-7, IGHD1OR15-1A, IGHD1OR15-1B, IGHD2-21, IGHD2OR15-2A, IGHD2OR15-2B, IGHD3OR15-3A, IGHD3OR15-3B, IGHD4-11, IGHD4-17, IGHD4-23, IGHD4-4, IGHD4OR15-4A, IGHD4OR15-4B, IGHD5-12, IGHD5-18, IGHD5-24, IGHD5-5, IGHD5OR15-5A, IGHD5OR15-5B, IGHD6-13, IGHD6-19, IGHD6-25, IGHD6-6,
IGHD7-27, IGHV1OR16-2, IGHVII-1-1, IGHVII-15-1, IGHVII-46-1, IGHVII-49-1, IGHVII-62-1, IGHVII-67-1, IGHVIII-22-2, IGHVIII-25-1, IGHVIII-26-1, IGHVIII-5-2, IGHVIII-67-2, IGHVIII-67-3, IGKV3-34, IGKV3D-34, IGLV3-31, KRT18P53, KRTAP19-10P, KRTAP19-11P, KRTAP19-9P, KRTAP9-10P, MTCO1P44, MTCO3P46, MTND1P1,
MTND2P3, MTND4LP25, NMTRS-TGA3-1, OR4X7P, OR8I4P, PNPLA4P1, PRAMEF28P, PRELID3BP2, RBBP4P6, REXO1L10P, REXO1L11P, RP1-197O17.3, RP1-66C13.1, RP1-66C13.2, RP11-1118M6.2, RP11-1236K1.11, RP11-139F9.1, RP11-144A16.4, RP11-145M9.2, RP11-147B8.3, RP11-157B13.1, RP11-157B13.10, RP11-157B13.14, RP11-22K10.1, RP11-23E10.5
